Organism: Homo sapiens
Source: DGIdb

Targets (8):
- KCNJ11 (potassium inwardly rectifying channel subfamily J member 11): DTC
- CYP3A4 (cytochrome P450 family 3 subfamily A member 4): DTC
- RAD52 (RAD52 DNA repair protein): DTC
- ABCC8 (ATP binding cassette subfamily C member 8): DTC
- NFE2L2 (NFE2 like bZIP transcription factor 2): DTC
- SENP8 (SUMO peptidase family member, NEDD8 specific): DTC
- AR (androgen receptor): DTC
- MAPT (microtubule associated protein tau): DTC

Compound: BERBERINE CHLORIDE
